Organism: Sus scrofa
Source: Gene Ontology annotations
Aspect: biological process
Evidence codes: IEA electronic annotation

Genes annotated directly (3):
- NRCAM (neuronal cell adhesion molecule): involved in, IEA
- SCLT1 (sodium channel and clathrin linker 1): involved in, IEA
- SPTBN4 (spectrin beta, non-erythrocytic 4): involved in, IEA

GO term: clustering of voltage-gated sodium channels
The process in which voltage-gated sodium channels become localized together in high densities. In animals, nodes of Ranvier differ dramatically from internodal axonal regions in very high densities of voltage-dependent sodium (Nav) channels responsible for the rapid, inward ionic currents that produce membrane depolarization.
Identifier: GO:0045162
Synonyms: clustering of voltage gated sodium channels; clustering of voltage-dependent sodium channels; Nav channel clustering; voltage-gated sodium channel clustering
Parent terms: is a neuronal ion channel clustering
